Secernentea Infections
Homo sapiens, Enrichr library Rare Diseases AutoRIF ARCHS4 Predictions

Set type: genes associated with a disease
Resource: https://amp.pharm.mssm.edu/geneshot/

Genes (200):
C3AR1, SDF4, CHMP4B, IKBKG, TNFRSF1B, CCR5, MAN2B1, CD68, RAB5C, CSF1R, VASP, CTSB, SH3BP1, TYMP, TYROBP, CD163, STAT6, RNF19B, MOB3C, APOC1, SPSB1, IFI30, CHST15, OSCAR, RHOG,
MAP2K3, LRP10, AP5B1, TOM1, GPR84, ARAP1, RELB, SIGLEC1, PLEKHO2, TNFRSF1A, LILRB3, TNIP1, IL10RA, PILRA, NFKBIE, ZC3H12A, DHX58, CTDSP1, SUN2, SLC15A3, RAB20, ARHGAP31, RXRA, TYK2, SIGLEC9,
PIK3R5, TMBIM1, PRKCD, C5AR1, LILRB2, PLAUR, SLAMF7, EHD1, TRIM25, TFE3, PARP12, STXBP2, SLC2A6, CASP5, TGFB1, GNAI2, WDR81, MVP, STX11, LYN, THEMIS2, CCRL2, CEBPB, LILRB4, TNFRSF14,
FCGRT, IL4R, PSAP, C1QA, TNFAIP2, ZNF710, GRINA, TGOLN2, MYO9B, TICAM1, NCF2, NINJ1, PIM3, CD14, ICAM1, TPP1, ACP2, IRF5, EHBP1L1, CD274, ARRB2, GMIP, ACSL1, PNPLA6, SLC43A2,
MAPKAPK2, C2, RAPGEF1, ANAPC2, GRN, NPL, C1QC, PPM1M, SQOR, LAMP1, SRC, NFKB1, FLVCR2, MGAT1, FURIN, GBP2, PFKFB3, CYTH1, CAPZB, IL1RN, ADORA2A, ELF4, CLCN7, ARHGEF2, SBNO2,
FBRS, CCR1, CXCL16, PLEKHO1, PLEKHM2, RIPK1, CTSH, CTSD, MMP19, ISY1-RAB43, RAB35, TRAF1, ARSA, TCIRG1, KHNYN, GAA, FMNL1, PPARD, USF2, HLA-A, CD4, NOD2, CYP27A1, NFKB2, PARP10,
TMEM127, TAP1, PTPN1, SECTM1, IL13RA1, AQP9, ELL, GAK, ABCD1, SOCS3, CFB, NADK, ANXA11, GRAMD1A, ARHGEF11, SIRPA, SPI1, OGFR, METRNL, CYBA, BCL3, IER3, PPP1R18, CREG1, EMILIN2,
HELZ2, EFHD2, HLA-B, APOBR, CTSZ, LGALS9, MAP3K11, LITAF, HCK, RPS6KA1, PIK3AP1, NUCB1, SLC66A2, ITGAX, AMPD3, SPHK1, UNC93B1, LAP3, LAPTM5, TLR2, AP5Z1, STK40, IFNGR2, TBC1D2B, MSC
